MP_GASTRIC_POLYPS
Mus musculus, MSigDB 2026.2.Mm, Mammalian Phenotype Ontology

abnormal tissue masses that protrude into the lumen of the stomach and are tethered to the wall of the stomach

Exact source: MP:0003299

Members (5):
Ahr, Trp53, Stk11, Apc, Smad4
